Phenotype: Nyctalopia
Species: Homo sapiens
Database: Human Phenotype Ontology gene annotations
Description: Inability to see well at night or in poor light.
Identifier: HP:0000662
Synonyms: Night blindness; Night-blindness; Poor night vision
Parent terms: is a Abnormality of vision
Child terms with annotated genes: Early-onset non-progressive night blindness (18); Progressive night blindness (104); Adult-onset night blindness (3)

Genes with this phenotype in their diseases (232):
- ABCA4: Stargardt disease (ORPHA:827, very frequent); Cone rod dystrophy (ORPHA:1872, very frequent); retinitis pigmentosa 19 (OMIM:601718); 1 more
- ACBD6: neurodevelopmental disorder with progressive movement abnormalities (OMIM:620785, 1/45)
- ADAM9: Cone rod dystrophy (ORPHA:1872, very frequent)
- ADGRV1: Usher syndrome type 2 (ORPHA:231178, frequent)
- AGBL1: Fuchs endothelial corneal dystrophy (ORPHA:98974, frequent)
- AGBL5 (AGBL carboxypeptidase 5): Retinitis pigmentosa (ORPHA:791, frequent); retinitis pigmentosa 75 (OMIM:617023)
- AHI1: Retinitis pigmentosa (ORPHA:791, frequent)
- AHR: Retinitis pigmentosa (ORPHA:791, frequent)
- AIPL1: Cone rod dystrophy (ORPHA:1872, very frequent); retinitis pigmentosa (OMIM:268000); Leber congenital amaurosis 4 (OMIM:604393)
- ALMS1: Severe early-childhood-onset retinal dystrophy (ORPHA:364055, frequent)
- ARHGEF18 (Rho/Rac guanine nucleotide exchange factor 18): retinitis pigmentosa 78 (OMIM:617433, 3/3); Retinitis pigmentosa (ORPHA:791, frequent)
- ARL2BP: Retinitis pigmentosa (ORPHA:791, frequent)
- ARL3: Retinitis pigmentosa (ORPHA:791, frequent); Joubert syndrome 35 (OMIM:618161, 4/4); retinitis pigmentosa 83 (OMIM:618173, 12/12)
- ARL6: Bardet-Biedl syndrome 1 (OMIM:209900, 14/14); Bardet-Biedl syndrome (ORPHA:110, frequent); Bardet-Biedl syndrome 3 (OMIM:600151, 7/7); 2 more
- ARSG: Usher syndrome, type 4 (OMIM:618144, 1/1); Usher syndrome type 3 (ORPHA:231183, very frequent)
- ATF6: Cone rod dystrophy (ORPHA:1872, very frequent)
- BBIP1 (BBSome interacting protein 1): Bardet-Biedl syndrome (ORPHA:110, frequent)
- BBS1: Bardet-Biedl syndrome 1 (OMIM:209900, 14/14); Bardet-Biedl syndrome (ORPHA:110, frequent); Retinitis pigmentosa (ORPHA:791, frequent)
- BBS10: Bardet-Biedl syndrome (ORPHA:110, frequent)
- BBS12 (Bardet-Biedl syndrome 12): Bardet-Biedl syndrome (ORPHA:110, frequent)
- BBS2: Bardet-Biedl syndrome (ORPHA:110, frequent); Bardet-Biedl syndrome 2 (OMIM:615981, 1/1); Retinitis pigmentosa (ORPHA:791, frequent)
- BBS4: Bardet-Biedl syndrome (ORPHA:110, frequent); Bardet-Biedl syndrome 4 (OMIM:615982, 3/3)
- BBS5: Bardet-Biedl syndrome (ORPHA:110, frequent); Bardet-Biedl syndrome 5 (OMIM:615983, 4/4)
- BBS7 (Bardet-Biedl syndrome 7): Bardet-Biedl syndrome (ORPHA:110, frequent)
- BBS9: Bardet-Biedl syndrome (ORPHA:110, frequent)
- BEST1: retinitis pigmentosa 50 (OMIM:613194); Retinitis pigmentosa (ORPHA:791, frequent); autosomal dominant vitreoretinochoroidopathy (OMIM:193220)
- C1QTNF5 (C1q and TNF related 5): Late-onset retinal degeneration (ORPHA:67042, frequent)
- CA4: Retinitis pigmentosa (ORPHA:791, frequent)
- CABP4: Severe early-childhood-onset retinal dystrophy (ORPHA:364055, frequent)
- CACNA1F: Cone rod dystrophy (ORPHA:1872, very frequent)
- CACNA2D4 (calcium voltage-gated channel auxiliary subunit alpha2delta 4): Cone rod dystrophy (ORPHA:1872, very frequent)
- CC2D2A: Retinitis pigmentosa (ORPHA:791, frequent)
- CCDC28B: Bardet-Biedl syndrome 1 (OMIM:209900, 14/14)
- CDH23: Usher syndrome type 1 (ORPHA:231169, very frequent)
- CDHR1: Cone rod dystrophy (ORPHA:1872, very frequent); cone-rod dystrophy 15 (OMIM:613660, occasional); Retinitis pigmentosa (ORPHA:791, frequent)
- CEP19: Bardet-Biedl syndrome (ORPHA:110, frequent)
- CEP290: Bardet-Biedl syndrome (ORPHA:110, frequent)
- CEP78 (centrosomal protein 78): Usher syndrome type 3 (ORPHA:231183, very frequent)
- CERKL: Retinitis pigmentosa (ORPHA:791, frequent)
- CFAP20: Retinitis pigmentosa (ORPHA:791, frequent); retinitis pigmentosa 107 (OMIM:621587, 6/6)
- CFAP410: Retinal Dystrophy with or without Macular Staphyloma (OMIM:617547, 3/3); Cone rod dystrophy (ORPHA:1872, very frequent)
- CFAP418: Cone rod dystrophy (ORPHA:1872, very frequent); Bardet-Biedl syndrome (ORPHA:110, frequent); cone-rod dystrophy 16 (OMIM:614500); 2 more
- CHM: choroideremia (OMIM:303100, 10/10); Choroideremia (ORPHA:180, very frequent)
- CLCC1: retinitis pigmentosa 32 (OMIM:609913)
- CLEC3B: macular dystrophy, retinal, 4 (OMIM:619977, 6/6)
- CLN3: retinitis pigmentosa 101 (OMIM:621548, 24/24)
- CLRN1: retinitis pigmentosa 61 (OMIM:614180); Retinitis pigmentosa (ORPHA:791, frequent); retinitis pigmentosa (OMIM:268000); 2 more
- CNGA1: retinitis pigmentosa 49 (OMIM:613756, 7/7); Retinitis pigmentosa (ORPHA:791, frequent); retinitis pigmentosa (OMIM:268000)
- CNGA3: Cone rod dystrophy (ORPHA:1872, very frequent)
- CNGB1: retinitis pigmentosa 45 (OMIM:613767, 1/1); Retinitis pigmentosa (ORPHA:791, frequent)
- CNGB3: Stargardt disease (ORPHA:827, very frequent)
- CNNM4: Jalili syndrome (OMIM:217080, 3/6)
- COG4: microcephalic osteodysplastic dysplasia, Saul-Wilson type (OMIM:618150, 6/9)
- COL8A2: Fuchs endothelial corneal dystrophy (ORPHA:98974, frequent)
- COQ8B: Retinitis pigmentosa (ORPHA:791, frequent)
- CRB1: Retinitis pigmentosa (ORPHA:791, frequent); retinitis pigmentosa 12 (OMIM:600105)
- CRX: Cone rod dystrophy (ORPHA:1872, very frequent); cone-rod dystrophy 2 (OMIM:120970); Retinitis pigmentosa (ORPHA:791, frequent); 1 more
- CWC27: metaphyseal chondrodysplasia-retinitis pigmentosa syndrome (OMIM:250410, 3/3); Brachydactyly-short stature-retinitis pigmentosa syndrome (ORPHA:166035, frequent)
- CYP4V2: Bietti crystalline dystrophy (ORPHA:41751, frequent)
- DHDDS: retinitis pigmentosa 59 (OMIM:613861, 3/3); Retinitis pigmentosa (ORPHA:791, frequent)
- DHX38 (DEAH-box helicase 38): Retinitis pigmentosa (ORPHA:791, frequent); retinitis pigmentosa 84 (OMIM:618220, 4/4)
- DPAGT1: DPAGT1-CDG (ORPHA:86309, occasional)
- DRAM2: Cone rod dystrophy (ORPHA:1872, very frequent); cone-rod dystrophy 21 (OMIM:616502, occasional)
- ELOVL4: Stargardt disease (ORPHA:827, very frequent)
- ESPN: Usher syndrome, type 1M (OMIM:618632, 5/5); Usher syndrome type 1 (ORPHA:231169, very frequent)
- EXOSC2: retinitis pigmentosa-hearing loss-premature aging-short stature-facial dysmorphism syndrome (OMIM:617763, 1/3)
- EYS: Retinitis pigmentosa (ORPHA:791, frequent); retinitis pigmentosa 25 (OMIM:602772)
- FAM161A: retinitis pigmentosa 28 (OMIM:606068); Retinitis pigmentosa (ORPHA:791, frequent)
- FDXR: multiple mitochondrial dysfunctions syndrome 9B (OMIM:620887, 11/19)
- FLVCR1: Posterior column ataxia-retinitis pigmentosa syndrome (ORPHA:88628, frequent); posterior column ataxia-retinitis pigmentosa syndrome (OMIM:609033)
- FSCN2: retinitis pigmentosa 30 (OMIM:607921); Retinitis pigmentosa (ORPHA:791, frequent)
- FSD1L: Cone rod dystrophy (ORPHA:1872, very frequent); Retinitis pigmentosa (ORPHA:791, frequent); Retinitis pigmentosa 109 (OMIM:621656, 5/5)
- GGCX (gamma-glutamyl carboxylase): Pseudoxanthoma elasticum-like skin manifestations with retinitis pigmentosa (ORPHA:436274, obligate)
- GNB3 (G protein subunit beta 3): congenital stationary night blindness 1H (OMIM:617024, 3/4)
- GNS: mucopolysaccharidosis type 3D (OMIM:252940, 1/3)
- GRM6: congenital stationary night blindness 1B (OMIM:257270, 3/3)
- GUCA1A: Cone rod dystrophy (ORPHA:1872, very frequent); Central areolar choroidal dystrophy (ORPHA:75377, very rare)
- GUCA1B (guanylate cyclase activator 1B): Retinitis pigmentosa (ORPHA:791, frequent)
- GUCY2D: Cone rod dystrophy (ORPHA:1872, very frequent); night blindness, congenital stationary, type1i (OMIM:618555, 5/5); Leber congenital amaurosis 1 (OMIM:204000, 1/5); 2 more
- HADHA: Long chain 3-hydroxyacyl-CoA dehydrogenase deficiency (ORPHA:5, occasional)
- HARS1: Usher syndrome type 3 (ORPHA:231183, very frequent)
- HGSNAT: Retinitis pigmentosa (ORPHA:791, frequent); retinitis pigmentosa 73 (OMIM:616544, 5/6)
- HK1: retinitis pigmentosa 79 (OMIM:617460)
- HKDC1: retinitis pigmentosa 92 (OMIM:619614, 2/2); Retinitis pigmentosa (ORPHA:791, frequent)
- HSD3B7: Congenital bile acid synthesis defect type 1 (ORPHA:79301, occasional)
- IDH3A: Retinitis pigmentosa (ORPHA:791, frequent); retinitis pigmentosa 90 (OMIM:619007, 7/7)
- IDH3B: Retinitis pigmentosa (ORPHA:791, frequent)
- IDH3G: retinitis pigmentosa 99 (OMIM:301148, 5/5)
- IFT140: retinitis pigmentosa 80 (OMIM:617781, 1/1); Retinitis pigmentosa (ORPHA:791, frequent)
- IFT172: Bardet-Biedl syndrome (ORPHA:110, frequent); retinitis pigmentosa 71 (OMIM:616394, 2/2); Retinitis pigmentosa (ORPHA:791, frequent); 2 more
- IFT27: Bardet-Biedl syndrome (ORPHA:110, frequent)
- IFT43: Retinitis pigmentosa (ORPHA:791, frequent); retinitis pigmentosa 81 (OMIM:617871, 4/4)
- IFT74: Bardet-Biedl syndrome (ORPHA:110, frequent)
- IFT88: Retinitis pigmentosa (ORPHA:791, frequent)
- IMPDH1 (inosine monophosphate dehydrogenase 1): retinitis pigmentosa 10 (OMIM:180105, 1/1); Retinitis pigmentosa (ORPHA:791, frequent)
- IMPG1: Retinitis pigmentosa (ORPHA:791, frequent)
- IMPG2: Retinitis pigmentosa (ORPHA:791, frequent); retinitis pigmentosa 56 (OMIM:613581)
- INPP5E: MORM syndrome (OMIM:610156)
- ITM2B: retinal dystrophy with inner retinal dysfunction and ganglion cell anomalies (OMIM:616079, 1/9)
- KCNJ13: Leber congenital amaurosis 16 (OMIM:614186, 2/3); Severe early-childhood-onset retinal dystrophy (ORPHA:364055, frequent)
- KCNV2: cone dystrophy with supernormal rod response (OMIM:610356)
- KIAA1549: Retinitis pigmentosa (ORPHA:791, frequent); retinitis pigmentosa 86 (OMIM:618613, 3/3)
- KIF3B: retinitis pigmentosa 89 (OMIM:618955)
- KIZ: Retinitis pigmentosa (ORPHA:791, frequent); retinitis pigmentosa 69 (OMIM:615780, 3/3)
- KLHL7: Retinitis pigmentosa (ORPHA:791, frequent)
- LAMP2: Danon disease (ORPHA:34587, occasional)
- LCA5: Severe early-childhood-onset retinal dystrophy (ORPHA:364055, frequent)
- LRAT: Retinitis pigmentosa (ORPHA:791, frequent); retinitis pigmentosa (OMIM:268000); Severe early-childhood-onset retinal dystrophy (ORPHA:364055, frequent); 1 more
- LRIT3: congenital stationary night blindness 1F (OMIM:615058, 2/2)
- LZTFL1 (leucine zipper transcription factor like 1): Bardet-Biedl syndrome (ORPHA:110, frequent)
- MAK: retinitis pigmentosa 62 (OMIM:614181, 7/8); Retinitis pigmentosa (ORPHA:791, frequent)
- MERTK: retinitis pigmentosa 38 (OMIM:613862, 2/2); Retinitis pigmentosa (ORPHA:791, frequent)
- MFN2: Autosomal dominant Charcot-Marie-Tooth disease type 2A2 (ORPHA:99947, very rare)
- MFRP (membrane frizzled-related protein): isolated microphthalmia 5 (OMIM:611040, 4/4)
- MFSD8: Cone rod dystrophy (ORPHA:1872, very frequent)
- MKKS (MKKS centrosomal shuttling protein): Bardet-Biedl syndrome (ORPHA:110, frequent)
- MKS1: Bardet-Biedl syndrome (ORPHA:110, frequent)
- MMP19: familial cavitary optic disk anomaly (OMIM:611543, occasional)
- MT-TS2: Usher syndrome type 3 (ORPHA:231183, very frequent)
- MTTP: Abetalipoproteinemia (ORPHA:14, frequent)
- MVK: hyperimmunoglobulinemia D with periodic fever (OMIM:260920)
- MYO7A: Usher syndrome type 2 (ORPHA:231178, frequent); Usher syndrome type 1 (ORPHA:231169, very frequent)
- NEK2: Retinitis pigmentosa (ORPHA:791, frequent)
- NMNAT1: Cone rod dystrophy (ORPHA:1872, very frequent); Leber congenital amaurosis 9 (OMIM:608553, 2/18)
- NPHP1: Bardet-Biedl syndrome (ORPHA:110, frequent)
- NR2E3: retinitis pigmentosa 37 (OMIM:611131, 14/14); Retinitis pigmentosa (ORPHA:791, frequent); enhanced S-cone syndrome (OMIM:268100)
- NRL: enhanced S-cone syndrome 2 (OMIM:621371, 1/1); retinitis pigmentosa 27 (OMIM:613750, 2/5); Retinitis pigmentosa (ORPHA:791, frequent)
- OAT: ornithine aminotransferase deficiency (OMIM:258870, 1/1)
- OFD1: Retinitis pigmentosa (ORPHA:791, frequent)
- OPN1LW: Cone rod dystrophy (ORPHA:1872, very frequent)
- OPN1MW: Cone rod dystrophy (ORPHA:1872, very frequent)
- OTX2 (orthodenticle homeobox 2): Severe early-childhood-onset retinal dystrophy (ORPHA:364055, frequent)
- PCARE: retinitis pigmentosa 54 (OMIM:613428); Retinitis pigmentosa (ORPHA:791, frequent)
- PCDH15 (protocadherin related 15): Usher syndrome type 1 (ORPHA:231169, very frequent)
- PDE6A: Retinitis pigmentosa (ORPHA:791, frequent); retinitis pigmentosa 43 (OMIM:613810, 4/4)
- PDE6B: Retinitis pigmentosa (ORPHA:791, frequent); retinitis pigmentosa 40 (OMIM:613801, 1/1)
- PDE6G: Retinitis pigmentosa (ORPHA:791, frequent); retinitis pigmentosa (OMIM:268000)
- PDZD7: Usher syndrome type 2 (ORPHA:231178, frequent)
- PEX1: Infantile Refsum disease (ORPHA:772, very frequent)
- PEX10: Infantile Refsum disease (ORPHA:772, very frequent)
- PEX11B: Infantile Refsum disease (ORPHA:772, very frequent)
- PEX12: Infantile Refsum disease (ORPHA:772, very frequent)
- PEX13: Infantile Refsum disease (ORPHA:772, very frequent)
- PEX14: Infantile Refsum disease (ORPHA:772, very frequent)
- PEX16: Infantile Refsum disease (ORPHA:772, very frequent)
- PEX19: Infantile Refsum disease (ORPHA:772, very frequent)
- PEX2: Infantile Refsum disease (ORPHA:772, very frequent)
- PEX26: Infantile Refsum disease (ORPHA:772, very frequent)
- PEX3: Infantile Refsum disease (ORPHA:772, very frequent)
- PEX5: Infantile Refsum disease (ORPHA:772, very frequent)
- PEX6: Infantile Refsum disease (ORPHA:772, very frequent)
- PEX7: peroxisome biogenesis disorder 9B (OMIM:614879, 1/1); adult Refsum disease (OMIM:266500); Adult Refsum disease (ORPHA:773, frequent)
- PHYH: adult Refsum disease (OMIM:266500); Adult Refsum disease (ORPHA:773, frequent)
- PITPNM3: Cone rod dystrophy (ORPHA:1872, very frequent)
- POC1B: Cone rod dystrophy (ORPHA:1872, very frequent)
- POMGNT1: retinitis pigmentosa 76 (OMIM:617123, 4/4); Retinitis pigmentosa (ORPHA:791, frequent)
- PRCD: Retinitis pigmentosa (ORPHA:791, frequent)
- PROM1: Stargardt disease (ORPHA:827, very frequent); retinitis pigmentosa 41 (OMIM:612095); Cone rod dystrophy (ORPHA:1872, very frequent); 2 more
- PRPF3: Retinitis pigmentosa (ORPHA:791, frequent); retinitis pigmentosa 18 (OMIM:601414)
- PRPF31: retinitis pigmentosa 11 (OMIM:600138, 5/6); Retinitis pigmentosa (ORPHA:791, frequent)
- PRPF4 (pre-mRNA splicing tri-snRNP complex factor PRPF4): retinitis pigmentosa 70 (OMIM:615922, 4/5); Retinitis pigmentosa (ORPHA:791, frequent)
- PRPF6: retinitis pigmentosa 60 (OMIM:613983, 2/2); Retinitis pigmentosa (ORPHA:791, frequent)
- PRPF8: retinitis pigmentosa 13 (OMIM:600059, 9/11); Retinitis pigmentosa (ORPHA:791, frequent)
- PRPH2: Stargardt disease (ORPHA:827, very frequent); retinitis pigmentosa 7 (OMIM:608133); Cone rod dystrophy (ORPHA:1872, very frequent); 6 more
- RAB28 (RAB28, member RAS oncogene family): Cone rod dystrophy (ORPHA:1872, very frequent)
- RAX2: Cone rod dystrophy (ORPHA:1872, very frequent)
- RBP3: retinitis pigmentosa 66 (OMIM:615233, 1/2); Retinitis pigmentosa (ORPHA:791, frequent); retinitis pigmentosa (OMIM:268000)
- RBP4: progressive retinal dystrophy due to retinol transport defect (OMIM:615147, 2/2)
- RDH11: retinitis pigmentosa-juvenile cataract-short stature-intellectual disability syndrome (OMIM:616108, 3/3)
- RDH12 (retinol dehydrogenase 12): Retinitis pigmentosa (ORPHA:791, frequent)
- RDH5: Retinitis punctata albescens (ORPHA:52427, very frequent); fundus albipunctatus (OMIM:136880)
- REEP6: retinitis pigmentosa 77 (OMIM:617304, 5/5); Retinitis pigmentosa (ORPHA:791, frequent)
- RGR: Retinitis pigmentosa (ORPHA:791, frequent)
- RHO: retinitis pigmentosa 4 (OMIM:613731, 2/2); Retinitis punctata albescens (ORPHA:52427, very frequent); fundus albipunctatus (OMIM:136880); 1 more
- RIMS1: Cone rod dystrophy (ORPHA:1872, very frequent)
- RLBP1: Retinitis punctata albescens (ORPHA:52427, very frequent); Newfoundland cone-rod dystrophy (OMIM:607476, 26/26); Bothnia retinal dystrophy (OMIM:607475); 3 more
- RNU4-2: Retinitis pigmentosa (ORPHA:791, frequent)
- RNU4ATAC: Lowry-Wood syndrome (OMIM:226960, 1/3)
- RNU6-1: Retinitis pigmentosa (ORPHA:791, frequent)
- RNU6-2: Retinitis pigmentosa (ORPHA:791, frequent)
- RNU6-8: Retinitis pigmentosa (ORPHA:791, frequent)
- RNU6-9: Retinitis pigmentosa (ORPHA:791, frequent)
- RNU6ATAC: Mendez-Johnson immunoneurologic syndrome (OMIM:621585, 1/1)
- ROM1: retinitis pigmentosa 7 (OMIM:608133); Retinitis pigmentosa (ORPHA:791, frequent); retinitis pigmentosa (OMIM:268000)
- RP1: retinitis pigmentosa 1 (OMIM:180100, 26/28); Retinitis pigmentosa (ORPHA:791, frequent)
- RP1L1: Retinitis pigmentosa (ORPHA:791, frequent); retinitis pigmentosa 88 (OMIM:618826, 3/3)
- RP2: Retinitis pigmentosa (ORPHA:791, frequent); retinitis pigmentosa 2 (OMIM:312600)
- RP9: retinitis pigmentosa 9 (OMIM:180104); Retinitis pigmentosa (ORPHA:791, frequent)
- RPE65: Leber congenital amaurosis 2 (OMIM:204100, 14/14); retinitis pigmentosa 20 (OMIM:613794); Retinitis pigmentosa (ORPHA:791, frequent); 1 more
- RPGR: Cone rod dystrophy (ORPHA:1872, very frequent); X-linked cone-rod dystrophy 1 (OMIM:304020); Retinitis pigmentosa (ORPHA:791, frequent); 1 more
- RPGRIP1: Cone rod dystrophy (ORPHA:1872, very frequent); cone-rod dystrophy 13 (OMIM:608194, 5/6); Leber congenital amaurosis 6 (OMIM:613826, 6/7)
- RS1: X-linked retinoschisis (ORPHA:792, occasional)
- SAG: retinitis pigmentosa 47 (OMIM:613758); Retinitis pigmentosa (ORPHA:791, frequent)
- SAXO6: Retinitis pigmentosa (ORPHA:791, frequent)
- SCAPER: intellectual developmental disorder and retinitis pigmentosa; IDDRP (OMIM:618195, 4/4); Bardet-Biedl syndrome (ORPHA:110, frequent); Retinitis pigmentosa (ORPHA:791, frequent)
- SCLT1: Bardet-Biedl syndrome (ORPHA:110, frequent)
- SDCCAG8: Bardet-Biedl syndrome (ORPHA:110, frequent)
- SEMA4A: Cone rod dystrophy (ORPHA:1872, very frequent); retinitis pigmentosa 35 (OMIM:610282); cone-rod dystrophy 10 (OMIM:610283); 1 more
- SLC4A11: Fuchs endothelial corneal dystrophy (ORPHA:98974, frequent)
- SLC7A14: retinitis pigmentosa 68 (OMIM:615725, 1/1); Retinitis pigmentosa (ORPHA:791, frequent)
- SNRNP200: retinitis pigmentosa 33 (OMIM:610359); Retinitis pigmentosa (ORPHA:791, frequent)
- SPATA7 (spermatogenesis associated 7): Retinitis pigmentosa (ORPHA:791, frequent); Severe early-childhood-onset retinal dystrophy (ORPHA:364055, frequent); Leber congenital amaurosis 3 (OMIM:604232, 2/8)
- STIM1: myopathy, tubular aggregate, 1 (OMIM:160565, occasional)
- TBC1D32 (TBC1 domain family member 32): retinitis pigmentosa 100 (OMIM:621280, 5/5)
- TCF4: Fuchs endothelial corneal dystrophy (ORPHA:98974, frequent)
- TIMP3: Sorsby fundus dystrophy (ORPHA:59181, frequent)
- TLCD3B: Cone rod dystrophy (ORPHA:1872, very frequent)
- TMEM216: retinitis pigmentosa 98 (OMIM:620996, 61/61); Retinitis pigmentosa (ORPHA:791, frequent)
- TOPORS: Retinitis pigmentosa (ORPHA:791, frequent)
- TRIM32: Bardet-Biedl syndrome (ORPHA:110, frequent)
- TRNT1: retinitis pigmentosa and erythrocytic microcytosis (OMIM:616959, 3/3)
- TTC8: Bardet-Biedl syndrome (ORPHA:110, frequent); Retinitis pigmentosa (ORPHA:791, frequent); retinitis pigmentosa 51 (OMIM:613464)
- TTLL5: Cone rod dystrophy (ORPHA:1872, very frequent)
- TTPA: Ataxia with vitamin E deficiency (ORPHA:96, frequent)
- TUB: Retinitis pigmentosa (ORPHA:791, frequent)
- TULP1 (TUB like protein 1): retinitis pigmentosa 14 (OMIM:600132, 5/5); Retinitis pigmentosa (ORPHA:791, frequent); Leber congenital amaurosis 15 (OMIM:613843, 7/7)
- UBAP1L: Cone rod dystrophy (ORPHA:1872, very frequent); Zeitz-Han retinal dystrophy (OMIM:621558, 7/7)
- UNC119: Cone rod dystrophy (ORPHA:1872, very frequent); cone-rod dystrophy 24 (OMIM:620342, 2/3)
- USH1C: Usher syndrome type 1 (ORPHA:231169, very frequent)
- USH1G: Usher syndrome type 1 (ORPHA:231169, very frequent)
- USH2A: Retinitis pigmentosa (ORPHA:791, frequent); Usher syndrome type 2 (ORPHA:231178, frequent)
- VCAN: Wagner disease (ORPHA:898, frequent)
- VPS13B: Cohen syndrome (OMIM:216550, 18/22)
- VWA8: retinitis pigmentosa 97 (OMIM:620422, 11/11)
- WDPCP: Bardet-Biedl syndrome (ORPHA:110, frequent)
- WDR19: cranioectodermal dysplasia 4 (OMIM:614378, 1/2)
- WHRN: Usher syndrome type 2D (OMIM:611383, 2/2); Usher syndrome type 2 (ORPHA:231178, frequent)
- YARS1: neurologic, endocrine, and pancreatic disease, multisystem, infantile-onset 2 (OMIM:619418, 1/1)
- ZEB1: Fuchs endothelial corneal dystrophy (ORPHA:98974, frequent)
- ZNF408: retinitis pigmentosa 72 (OMIM:616469, 3/3); Retinitis pigmentosa (ORPHA:791, frequent)
- ZNF513: retinitis pigmentosa 58 (OMIM:613617, 4/4); Retinitis pigmentosa (ORPHA:791, frequent)
- ZPR1: growth restriction, hypoplastic kidneys, alopecia, and distinctive facies (OMIM:619321, 1/4)

Genes in whose patients this phenotype was looked for and not seen (3):
- CNGA3 : achromatopsia 2 (OMIM:216900, 0/2)
- PDE6H (phosphodiesterase 6H): achromatopsia 6 (OMIM:610024, 0/2)
- PLA2G5 (phospholipase A2 group V): familial benign flecked retina (OMIM:228980, 0/7)

Further genes annotated to more specific terms (10):
FGFR2, GNAT1, GPR179, GRK1, MYO6, NYX, POU3F4, SLC24A1, TRAPPC9, TRPM1
